ZNF816
Homo sapiens, Enrichr library BioPlex 2017

Set type: proteins that physically interact with the named protein or belong to its complex
Resource: http://bioplex.hms.harvard.edu/

Genes (13):
- ZC3H18 (zinc finger CCCH-type containing 18)
- LRP4 (LDL receptor related protein 4)
- SORL1 (sortilin related receptor 1)
- ZNF813 (zinc finger protein 813)
- SMARCAD1 (SNF2 related chromatin remodeling ATPase with DExD box 1)
- TRIM39 (tripartite motif containing 39)
- NKTR (natural killer cell triggering receptor)
- DCAF1 (DDB1 and CUL4 associated factor 1)
- TOPORS (TOP1 binding arginine/serine rich protein, E3 ubiquitin ligase)
- TRIM37 (tripartite motif containing 37)
- DCAF5 (DDB1 and CUL4 associated factor 5)
- CENPB (centromere protein B)
- GPALPP1 (GPALPP motifs containing 1)
